Gene set: AUTS2 25519132 ChIP-Seq 293T-REX Human
Species: Homo sapiens
Database: Enrichr library ChEA 2022
Study: PMID:25519132
Set type: target genes near binding peaks of a transcription factor in ChIP experiments
Resource: https://maayanlab.cloud/chea3/

Genes (809):
A2ML1 ABCB1 ABCB8 ABCC3 ABCC6 ABCG4 ABRA ACACA ACACB ACSBG1 ACSBG2 ACSM1 ACSM2B ACTL9 ADAMTS12 ADAMTS4 ADAR ADCK2 ADCY3 ADRB1 AFAP1L2 AFG2A AGPAT1 AHR AKAP6
AKR1B1 ALDH7A1 ALDH9A1 ALDOB ALG14 ALG8 ALK ALOXE3 ALX4 AMZ2 ANKK1 ANKRD16 ANKRD24 ANKRD52 ANLN ANXA6 ANXA7 AP3B2 AP3M1 APBB1 API5 APOA1 APOA5 APOC4 AQP1
ARAP1 ARHGAP29 ARHGEF12 ARHGEF4 ARHGEF6 ARL17B ARL6 ARPC4 ASCL4 ASPHD1 ASTE1 ATAD5 ATG12 ATM ATOH1 ATP10D ATRNL1 ATXN7L1 AXL B3GALT2 BARHL2 BAZ2B BBC3 BBS7 BCL9L
BEST2 BICD2 BIRC6 BMP8A BNC1 BPHL BRCA2 BRD8 BSND BTBD8 BZW2 C1QL2 C2 C2CD2L C5AR1 CACNG7 CADM4 CALCOCO2 CALM3 CAMTA1 CAPN5 CAPS CARD18 CASP2 CBX1
CCDC81 CCDC97 CCKBR CCL19 CCL5 CCND1 CD1A CD226 CD3G CD47 CD6 CD86 CDC14B CDCP1 CDCP2 CDH6 CDKN3 CDX1 CEACAM19 CEACAM5 CEACAM6 CEP135 CGA CGNL1 CGREF1
CHAD CHMP1A CHMP2A CHST9 CHSY3 CIB4 CIC CIITA CITED1 CLDN12 CLDN25 CLEC4E CLIP4 CLPP CMTM8 CNN3 CNOT10 COL14A1 COL4A2 COL8A2 COLEC10 CORO2A CORO6 COX10 COX6A2
CPA2 CPA3 CPB1 CPEB1 CPSF7 CREB3L2 CRP CRTC1 CRYBA1 CSGALNACT2 CTBP2 CTNNA1 CUL1 CUX2 CWF19L2 CYCS CYP2J2 CYP51A1 DAGLB DBF4 DCT DDI1 DDX54 DECR1 DEFB108B
DEFB114 DENND4A DHCR7 DIAPH1 DIO3 DLD DLGAP5 DNAH1 DNAJA3 DNAJB4 DNAJC12 DNAJC27 DNHD1 DNMT3A DR1 DRG2 DUS3L DUSP14 DYNC2H1 DYNLL2 E2F7 EBI3 EDDM3A EFCAB10 EFR3B
EGR1 EHD3 EIF4EBP1 EMILIN1 ENDOD1 ENTPD3 EPHB6 EPHX4 EPM2AIP1 ERMN EXOC6B EYA1 EZH2 F3 FABP2 FADD FADS3 FAM124A FAM13C FAM167A FAM181B FAM184B FAM43B FAM76B FAM8A1
FAM90A1 FAP FAR2 FBLIM1 FBN2 FBP1 FBXL22 FBXO16 FBXO21 FBXO22 FBXO30 FBXO34 FBXO38 FBXO47 FCHSD2 FEM1A FEM1C FER1L6 FEZF1 FGF1 FGF4 FGFBP3 FGFR1OP2 FGG FIGN
FKBP14 FKBP6 FKBP7 FKBPL FOLR3 FOSL2 FOXB2 FOXK1 FREM1 FRMD7 FSD1L FURIN FUS FUT3 FZD1 FZR1 G2E3 GALNT11 GALNT5 GALNTL5 GATA4 GBP5 GHR GHRHR GIMAP6
GIMAP7 GJA10 GJB2 GKAP1 GLYR1 GNL2 GOLGA6A GOLGA6C GPHB5 GPHN GPLD1 GPR19 GPR85 GPX5 GRB10 GRIK3 GSTA1 GUCY1A2 GYPC GZMA HADH HCFC2 HEPHL1 HFM1 HHLA2
HIF1A HLA-E HNRNPA3 HSDL1 HSF5 IDE IDH3A IFNA16 IFNA2 IFNA6 IFNA8 IFNB1 IFNE IFT70A IFT74 IGFBP7 IGFL2 IL2 IL21 IL33R IL6R INHBB IPO4 IREB2 IRGC
IRX1 IRX6 ISL2 ITIH3 JMJD6 KBTBD6 KBTBD7 KCNG2 KCNMA1 KCNN2 KCNU1 KCTD16 KCTD6 KCTD7 KDM4C KHSRP KIAA1958 KIF20A KLC3 KLF11 KLF4 KLHL14 KLHL33 KLRG2 KPNB1
KRT1 KRT77 KRT82 L1TD1 LAMB1 LAMB4 LARP1B LCLAT1 LGALS9 LIPC LIPM LMO2 LOC728743 LONP1 LOX LPO LRCH1 LRGUK LRP1B LRRC3B LRRFIP2 LRRTM2 LTBP4 LYRM7 MAB21L1
MACC1 MAP2K2 MAP3K10 MAP3K12 MAP3K5 MAP3K7 MARCO MBD3L2 MBNL1 MCC MCM10 MCTP2 ME1 MEGF10 MEMO1 METAP1 MGRN1 MICAL2 MLLT1 MLN MMAB MMD2 MME MMP21 MMP27
MND1 MORF4L1 MPDU1 MPEG1 MPO MPZL2 MPZL3 MRPL13 MRPL21 MRPL3 MRPS11 MRPS15 MS4A1 MS4A10 MS4A2 MSC MT1X MTA2 MTHFS MTMR14 MTSS1 MYH15 MYH7 MYOT MYOZ1
MYOZ3 NBR1 NCOA1 NCOA2 NDRG2 NDUFA9 NDUFC2 NEK3 NFIB NHERF4 NIPBL NIPSNAP3A NKX3-1 NLRP13 NME5 NNMT NOVA2 NPAS1 NPL NPVF NR1I2 NR3C2 NR4A1 NRF1 NRG4
NUBPL NUDT16L1 NUFIP2 NUMB NUSAP1 OAF OAS1 OAS3 OCM2 OR10H4 OR11H6 OR13C3 OR13D1 OR2AG1 OR2H1 OR2J2 OR2W1 OR4C13 OR4C46 OR4D11 OR4P4 OR51F2 OR51G2 OR51V1 OR52A5
OR52B2 OR52B6 OR52E6 OR52L1 OR52N4 OR52W1 OR56A5 OR5B17 OR5B21 OR5H1 OR6C65 OSBPL5 OTOA PABPC3 PAFAH1B2 PAFAH1B3 PAIP2 PAK1 PALMD PAM PCDH12 PCDHA13 PCDHA4 PCDHB10 PCSK6
PCTP PDE1B PDE4A PDE5A PDIA4 PDP1 PDZD9 PELO PEX11G PGA3 PGR PHF12 PHF7 PHOSPHO1 PIAS4 PIK3C3 PIK3CB PIP5K1C PJA1 PLK1 PLSCR5 PMVK PNP POLD3 POLR2C
POM121C POTEF POU4F2 POU4F3 PPIC PPIF PPM1A PPP3CA PRAMEF5 PRDM6 PRDM7 PRDX6 PRKAR2B PRKCQ PRKD1 PRKD2 PRPF4 PRPF40A PRPS2 PRR15 PSIP1 PSORS1C2 PTGIR PTPDC1 PVR
PXK RAB10 RAB11FIP4 RAB32 RAB38 RAD23B RALB RANBP3 RAP2B RASL10B RASL11B RASSF9 RBKS RBM19 RBM22 RBMS2 RBMXL2 RCN1 RDM1 RERGL REST RETNLB RFFL RFX8 RGS21
RHEB RICTOR RNASE7 RPA4 RPL11 RPL28 RPL31 RPL5 RPL7 RPP30 RPS13 RPS6KA3 RRM1 RSPH9 RTTN RUMY2 RWDD3 SACK1A SAFB SAMD8 SAP130 SCGN SCN2B SCN7A SCOC
SCRN1 SDC2 SDK2 SELP SENP3 SERPINB11 SERPINB5 SERPINB8 SETD7 SETDB1 SEZ6 SH2B3 SH3GL1 SH3GL3 SIK3 SIN3A SKAP1 SLC10A6 SLC10A7 SLC13A2 SLC15A3 SLC19A2 SLC1A2 SLC1A3 SLC23A1
SLC25A12 SLC25A31 SLC25A37 SLC25A41 SLC27A5 SLC31A2 SLC35A4 SLC35B4 SLC37A4 SLC44A3 SLC45A2 SLCO1B1 SMARCC2 SMARCD3 SNAPC1 SNF8 SNUPN SNX18 SNX2 SOCS4 SOCS6 SOD3 SPARC SPAST SPATA2L
SPEF2 SPOP SPRY1 SPTBN2 SRD5A2 SRP19 SSB SSH1 STAMBPL1 STARD4 STARD5 STC1 STMN4 STRA8 STRN STRN3 STX1A STX5 SUPT7L SVOP SYNCRIP SYNJ2BP SYNPO SYNPO2 TAC4
TACSTD2 TAF1B TAF6L TAL2 TBC1D15 TBC1D23 TBC1D3B TBC1D3H TBC1D4 TBCEL TCERG1 TCP11L2 TECRL TEK TERF1 TFCP2L1 TGFB3 THRSP TICAM1 TIFAB TLCD1 TLR2 TLR4 TMC3 TMED1
TMEM108 TMEM114 TMEM126B TMEM163 TMEM177 TMEM184C TMEM185B TMEM186 TMEM196 TMEM209 TMEM217 TMEM38B TMEM91 TMPRSS13 TMPRSS7 TMX3 TNFAIP6 TNFAIP8 TNFRSF21 TNFSF11 TNFSF9 TNNI3 TNNI3K TP53I13 TPST1
TRAF4 TRAPPC6A TRIM10 TRIM2 TRIM43B TRIM5 TRIM9 TRPM1 TRPM6 TSKU TSPAN13 TSPAN14 TSPAN8 TSSK1B TSSK4 TTN TXLNB TXNDC11 TXNL4A TYW3 UBA3 UBE2U UBE2V2 UBE4A UBN1
UCHL1 UGT8 UPK2 UPP2 USP10 USP2 USP24 USP28 USP30 USP35 USP54 UTP23 VCP VDAC2 VEZF1 VMA22 VPS4B VWCE WHAMM WIPI1 WNT8A WSB2 WWP1 XPA XRCC2
XRRA1 XYLT1 YBX1 YIPF5 ZBTB49 ZBTB7B ZC3H12A ZC3HAV1L ZFP82 ZHX2 ZKSCAN4 ZMIZ1 ZNF154 ZNF160 ZNF221 ZNF224 ZNF256 ZNF292 ZNF320 ZNF415 ZNF423 ZNF439 ZNF474 ZNF507 ZNF585A
ZNF620 ZNF638 ZNF705A ZNF763 ZNF790 ZNF843 ZNF860 ZSCAN22 ZSCAN23
